Set: PMC3470785-NIHMS377161-supplement-14.pdf-7-STAT1 STAT1
Species: Homo sapiens
Database: Enrichr library Rummagene transcription factors
Study: PMC3470785
Set type: gene sets mined from supplementary tables of open-access papers
Resource: https://rummagene.com/

Genes (19):
AHCY, CCT3, COX6A1, DEK, EIF4A2, FKBP4, KTN1, OGA, PALLD, PHC2, PPM1G, RERE, RPL5, SRPRA, SSR1, TACC1, TAGLN2, TMED10, TRA2B
